Organism: Bos taurus
Source: Gene Ontology annotations
Aspect: biological process
Evidence codes: IBA biological aspect of ancestor; IEA electronic annotation

Genes annotated directly (3):
- ADGRF5 (adhesion G protein-coupled receptor F5): involved in, IBA
- LEP (leptin): involved in, IBA
- MRAP2 (melanocortin 2 receptor accessory protein 2): involved in, IEA

Further genes annotated to more specific terms (28):
- ATG12 (autophagy related 12)
- STBD1 (starch binding domain 1)
- PPP1R3C (protein phosphatase 1 regulatory subunit 3C)
- RB1CC1 (RB1 inducible coiled-coil 1)
- PYGB (glycogen phosphorylase B)
- ATG3 (autophagy related 3)
- PHKG1 (phosphorylase kinase catalytic subunit gamma 1)
- GYS1 (glycogen synthase 1)
- GYS2 (glycogen synthase 2)
- GYG1 (glycogenin 1)
- GSK3B (glycogen synthase kinase 3 beta)
- PHKB (phosphorylase kinase regulatory subunit beta)
- NR1D1 (nuclear receptor subfamily 1 group D member 1)
- PHKA2 (phosphorylase kinase regulatory subunit alpha 2)
- PRKAG2 (protein kinase AMP-activated non-catalytic subunit gamma 2)
- GBE1 (1,4-alpha-glucan branching enzyme 1)
- AGL (amylo-alpha-1, 6-glucosidase, 4-alpha-glucanotransferase)
- NHLRC1 (NHL repeat containing E3 ubiquitin protein ligase 1)
- ATG2A (autophagy related 2A)
- PHKA1 (phosphorylase kinase regulatory subunit alpha 1)
- PYGM (glycogen phosphorylase, muscle associated)
- UGP2 (UDP-glucose pyrophosphorylase 2)
- PYGL (glycogen phosphorylase L)
- GAA (alpha glucosidase)
- PGM2 (phosphoglucomutase 2)
- GYG2 (glycogenin 2)
- PHKG2 (phosphorylase kinase catalytic subunit gamma 2)
- EPM2A (EPM2A glucan phosphatase, laforin)

GO term: energy reserve metabolic process
The chemical reactions and pathways by which a cell derives energy from stored compounds such as fats or glycogen.
Identifier: GO:0006112
Synonyms: energy reserve metabolism
Parent terms: is a energy derivation by oxidation of organic compounds
Child terms with annotated genes: glycogen metabolic process (28)
